# sodium ion import across plasma membrane (GO:0098719)

Organism: Danio rerio
Source: FishEnrichr library GO Biological Process 2018
Set type: genes annotated to a Gene Ontology biological process

Genes (9):
ca15a, ca2, nherf1a, slc9a2, slc9a5, slc9a6a, slc9a6b, slc9a7, slc9a8
